Organism: Saccharomyces cerevisiae
Source: YeastCyc, ConsensusPathDB

Genes (1):
ELO1

Pathway: stearate biosynthesis I (animals and fungi)
